# 46,XY sex reversal 5

Organism: Homo sapiens
Source: Rat Genome Database disease ontology annotations
Evidence codes: EXP inferred from experiment; IAGP association of genotype and phenotype

A 46 XY sex reversal characterized by an XY karyotype, phenotypically female genitalia and failure to develop secondary sexual characteristics at puberty including menstruation that has material basis in homozygous or compound heterozygous mutation in the CBX2 gene on chromosome 17q25.3.

Genes annotated directly (1):
- CBX2 (chromobox 2): EXP from CTD; IAGP from ClinVar; IAGP from OMIM; 2 more

Identifier: DOID:0111776
Synonyms: 46,Xy Gonadal Dysgenesis, Complete, Cbx2-Related; 46,XY SEX REVERSAL, CBX2-RELATED; CBX2-RELATED CONDITION; Disorder Of Sex Development, 46,Xy, Cbx2-Related; SRXY5; XY sex reversal, CBX2-related
Parent terms: is a autosomal recessive disease; is a 46,XY complete gonadal dysgenesis
